# electron transfer flavoprotein complex

Organism: Mus musculus
Source: Gene Ontology annotations
Aspect: cellular component
Evidence codes: IEA electronic annotation; ISO sequence orthology

A protein complex facilitating the electron transfer from an acyl-CoA molecule to ubiquinone via its flavin adenine dinucleotide (FAD) cofactor. Usually contains an alpha and a beta subunit and the structural cofactor adenosine monophosphate (AMP). Part of a system that oxidizes an acyl-CoA molecule and reduces ubiquinone and other acceptors in the electron transport system.

Genes annotated directly (2):
- Etfa (electron transferring flavoprotein, alpha polypeptide): part of, IEA; ISO
- Etfb (electron transferring flavoprotein, beta polypeptide): part of, IEA; ISO

Further genes annotated to more specific terms (1):
- Etfdh (electron transferring flavoprotein, dehydrogenase)

Identifier: GO:0045251
Synonyms: ETF complex
Parent terms: is a protein-containing complex; part of cytoplasm
Child terms with annotated genes: mitochondrial electron transfer flavoprotein complex (3)
